congenital myopathy 10B
Xenopus tropicalis, Alliance of Genome Resources disease annotations

A congenital myopathy that is characterized by infantile- or childhood-onset myopathy, areflexia, dysphagia, and respiratory distress that usually requires nocturnal ventilation and that has material basis in homozygous or compound heterozygous mutation in the MEGF10 gene on chromosome 5q23. Biallelic mutation in the MEGF10 gene also causes a more severe congenital myopathy with overlapping features.

Identifier: DOID:0081345
Synonyms: CMYO10B; CMYP10B; congenital myopathy 10B, mild variant; myopathy, areflexia, respiratory distress, and dysphagia, early-onset, mild variant
Parent terms: is a autosomal recessive disease; is a congenital myopathy
Evidence codes: IEA electronic annotation

Associated genes (1):
- megf10 (multiple EGF like domains 10): implicated via orthology, IEA based on MEGF10 (Hsa)
